Rgs2
Mus musculus, miEAA, NPInter mature

microRNAs (9):
mmu-miR-16-1-3p, mmu-miR-182-5p, mmu-miR-194-5p, mmu-miR-214-3p, mmu-miR-22-3p, mmu-miR-26b-3p, mmu-miR-496a-3p, mmu-miR-503-3p, mmu-miR-96-5p
